# head development

Organism: Danio rerio
Source: ZFIN single-gene phenotypes, by affected structure or process
Aspect: biological process
Further genes annotated only to more specific terms: 309

The biological process whose specific outcome is the progression of a head from an initial condition to its mature state. The head is the anterior-most division of the body.

Genes whose perturbation gives this phenotype (17):
- abcc6a (ATP binding cassette subfamily C member 6a): (delayed) WT + MO2-abcc6a ZDB-PUB-100719-4; (delayed) WT + MO1-abcc6a ZDB-PUB-100719-4
- atad5a (ATPase family AAA domain containing 5a): (process quality) atad5a<kh33/kh33> ZDB-PUB-210815-5
- birc5b (baculoviral IAP repeat containing 5b): (delayed) WT + MO5-birc5b ZDB-PUB-090123-11
- coasy (Coenzyme A synthase): (disrupted) AB + MO1-coasy ZDB-PUB-161129-5
- derl1 (derlin 1): (disrupted) TU + MO1-derl1 ZDB-PUB-101108-19
- dsc2l (desmocollin 2 like): (disrupted) TL + MO4-dsc2l ZDB-PUB-120117-1
- dsg2.1 (desmoglein 2, tandem duplicate 1): (disrupted) TL + MO1-dsg2.1 ZDB-PUB-120117-1
- gart (phosphoribosylglycinamide formyltransferase): (disrupted) gart<hi3526bTg/hi3526bTg> ZDB-PUB-090706-19
- itga5 (integrin subunit alpha 5): (disrupted) itga5<tbfe1/tbfe1> ZDB-PUB-090731-16
- lmo7b (LIM domain 7b): (disrupted) WT + MO1-lmo7b ZDB-PUB-081203-21
- pank2 (pantothenate kinase 2): (process quality) AB + MO1-pank2 ZDB-PUB-151019-5
- pink1 (PTEN induced kinase 1): (arrested) AB + MO1-pink1 + MO2-pink1 ZDB-PUB-080826-16
- rbm47 (RNA binding motif protein 47): (disrupted) WT + MO2-rbm47 ZDB-PUB-130927-7; (disrupted) WT + MO1-rbm47 ZDB-PUB-130927-7
- satb2 (SATB homeobox 2): (decreased process quality) satb2<svn1/svn1> ZDB-PUB-211022-41
- sem1 (SEM1 26S proteasome subunit): (process quality) sem1<kh46/kh46> ZDB-PUB-210815-5
- tcf7l1a (transcription factor 7 like 1a): (abnormal) tcf7l1a<m881/m881> ZDB-PUB-110628-8
- wdr73 (WD repeat domain 73): (disrupted) WIK + MO1-wdr73 ZDB-PUB-150416-6

Identifier: GO:0060322
Parent terms: is a animal gross anatomical part developmental process
Child terms with annotated genes: brain development (307); head morphogenesis (5); face development (4)
